small amniotic cavity
Mus musculus (genes given as human orthologs), Harmonizome dataset MPO Gene-Phenotype Associations

reduced size of the closed space between the embryo and the amnion which contains the amniotic fluid and is formed by the fusion of the parts of the anterior and posterior amniotic folds (Mammalian Phenotype Ontology, MP_0012104)

Link: http://www.informatics.jax.org/searches/Phat.cgi?id=MP:0012104
Set type: phenotype
Association: gene-phenotype associations from phenotyping studies of knockout mice
Measurement: association by various assays depending on phenotype

Genes (7):
CRB2, PTK2, TSIX, PRKCI, AXIN1, HTT, TLN1
